Transcription factor: HES1 (hes family bHLH transcription factor 1)
Species: Homo sapiens
Database: ChEA3 tissue library, cervix
Content: genes co-expressed with the factor in samples of this tissue

Co-expressed genes (300):
H2AC4, H2AC20, H2AC19, H2AC7, H4C5, PRAMENP, SOCS3, H4C2, H2BC8, JUNB, H3C8, TRBV14, H4C8, RP1-34B20.21, H3C2, H2AC12, CIMAP1B, H2AC21, H2AC17, ZFPM1, CCDC34P1, H3C1, BBC3, H2AC11, H2BC5,
WDR74, RP11-216M21.1, SLC25A47, H2AC25, IER2, H2AC14, GADD45B, H3C15, H3C14, RNF225, TSSC4, TNFRSF12A, KB-226F1.4, JUN, H3C7, ST13P21, SNRPGP18, BCAR1, H2AC13, MAMDC4, ZPBP, PIM3, SERTAD1, H3C4, OOSP1P1,
HELZ2, TMC6, AC108059.2, H4C11, AC009502.1, H4C14, TEDC1, RP5-1173P7.1, H2BC9, CHCHD2P3, SEMA4C, STK11, PKMYT1, LSMEM2, MAP3K11, PPP1R27, RP11-452D2.2, AP5B1, CIAO3, TMEM107, H4C3, H1-5, SPHK1, NCAPH2, RP11-613E4.5,
CTB-180A7.8, FBXL9P, HCFC1R1, PROB1, PHOX2A, RP11-822E23.6, PISD, ZSWIM4, H2AC10P, RP11-1029M24.4, IER5, SLC49A3, MVD, NPW, TAS1R3, RP11-20I23.3, ARHGAP23P1, PLK3, RELB, RP11-8L18.3, ARFRP1, JMJD4, ATP5MFP1, PPP1R15A, MYL5,
APBA3, RP11-20E23.1, RP11-51E20.1, PEX11G, EIF1P2, IL17C, SMIM29, N4BP3, PEX16, H2AC8, GMPPB, RANBP1, MAFG, AC140725.7, ZNF123P, OPLAH, RP11-182I10.1, ABHD17A, SH2D6, RP1-69E11.3, EME2, RP11-144G6.13, H2BC10, H4C16, H2BC2P,
TENT5B, SACK1E, TULP1, RELT, CIMIP2A, H2AC6, RP11-216L13.21, ZNF619P1, TTI2, LENG9, PLEKHF1, TYMP, AGRP, CYP2T1P, PHB2, TONSL, TIGD5, CCDC78, LRRC14, IMMP1LP3, NMNAT1P5, BAIAP2, SBF1, RP1-134O19.3, RP11-416A17.1,
NAPRT, SIPA1, NFKB2, H2BC4, SBNO2, CBX6, AC083822.2, RBMX2P4, HDAC10, LRWD1, RP11-182I10.2, NOTUM, H3C13, DNASE1L2, H2BC15, RP11-727F15.14, PPP1R16A, TRPM5, SIGIRR, TPRA1, FAAP100, ZC3HAV1, MIEF2, H2AC18, H1-4,
DGKQ, ERCC1, NIP7P2, RP1-130L23.1, AP5Z1, ARIH2OS, GREP1, UAP1L1, GRK6, KLHL17, C8orf82, C12orf57, BANP, RP11-408I18.9, PMS2P2, ZNF354B, NDUFA3P2, E4F1, ABL2, H4C1, RNASE11, HES4, ELMO3, DUS1L, DUSP2,
BRD1, ANTKMT, RP11-678B3.1, CHTF18, TRIM58, C19orf67, GSDMD, ZFP36, H3C10, PPP1R37, BHLHA9, ANKRD30BL, MAPK12, PABPN1L, GTF2IP13, PLEKHJ1, CORO7, UGT2B26P, HSBP1P1, SNRPEP8, RPS20P31, CHCT1, RP13-766D20.1, ADCK5, C11orf68,
SACK1G, LRCH4, RPL7AP23, RAET1M, VENTXP2, ALDH16A1, RAB26, ARVCF, LMF2, RP11-330C7.4, RPL12P46, ADGRF3, TRMT61A, RP11-496I2.8, DYNLT4, SPHK2, PTCH2, AMDHD2, H2BC20P, RNF151, NUBP2, RP11-467P22.5, TRAPPC14, CDT1, FBXW5,
RP6-166C19.14, C19orf25, PHF1, RPS2P6, H2AC16, FUT7, AJM1, RP11-338O1.3, ABHD8, H4C9, SLC26A1, RPS29P22, TEAD3, RP11-218D6.3, CTU2, METRN, B3GALT4, ARRDC1, NT5C, H1-12P, MUS81, COX6CP7, SLC39A13, ASPSCR1, PRAP1,
CEBPB, NANOS3, RTEL1-TNFRSF6B, RP5-965K10.3, H2BC21, AC013403.13, C5orf63, IRF1, ARMC7, THAP7, RP11-28B23.1, RSPH6A, H2BC12, BICDL2, RP11-762N20.1, RP11-1212A22.1, THOC6, IGFALS, TRAF4, H1-2, BRICD5, ID1, SPSB2, WDR97, LINGO3
